Organism: Homo sapiens
Source: ChEA3 tissue library, ovary
Content: genes co-expressed with the factor in samples of this tissue

Co-expressed genes (300):
ZFP30, RP11-193I22.2, ZNF849P, RP11-359H18.2, VN1R81P, RP11-18B3.3, RP11-481A20.10, RP11-317B7.2, RP3-405J10.5, BTBD10P2, OR7E117P, THAP12P2, AC005776.1, SEPTIN14P12, HIGD1C, CTAGE11P, AGGF1P3, RAB41, HORMAD1, MTND2P40, CPLANE1, RP3-415N12.1, RPL5P18, RP11-310H4.6, E2F6P4,
AC006328.1, AC012005.2, RP11-5A11.2, AL121657.4, ZNF736P8Y, RP11-107K17.2, RP11-42O15.2, CTA-415G2.2, FAM133CP, HNRNPA1P73, CTD-2083E4.5, COX6CP8, BNIP3P29, MTND1P34, RP13-93L13.1, TERF1P1, RP11-332O19.2, RP11-1217F2.9, RPL21P32, PPATP1, KIF5B, NPM1P28, MTCO3P17, SETP11, RP11-2G17.1,
IL6STP1, RP11-204E4.4, POLR3C, RPL12P14, SETP22, ETF1P1, AC092106.1, FARSBP1, OR4A14P, CNOT6LP1, AC023128.2, ZNF729, HNRNPA1P11, GPX1P2, AC138517.6, RP11-102M11.1, RP11-484D2.3, TLK1P1, DCAF13P3, CCDC30, IMMP1LP1, RP11-365D23.4, RP11-257I8.1, MPHOSPH8, DUTP2,
CYP3A7-CYP3A51P, SETP3, OTUD3, AC126544.4, HNRNPA1P37, CBX3P5, DORIP1, RP11-382H24.2, RPL31P58, HNRNPA1P36, ERMN, RP11-252O18.3, B3GAT2, RPL12P4, ETV3L, AC139103.1, CDCA3, GSX2, AC124914.3, IL33R, AP000866.1, HNRNPCP8, RP11-365O16.5, HNRNPKP3, DYNLT2,
KRTAP4-1, RPL21P129, RP11-557F20.2, MTND4P13, AC007326.9, TMX2P1, RP11-302F12.2, LSMEM1, RPL31P7, RP6-24A23.6, KIAA1143, AC009963.6, RP11-1074O12.1, RP11-729L2.2, RP11-478B9.3, CTAGE16P, KRABD2, RP11-744D14.1, TBC1D12, SEL1L2, NF1P12, RMI1, RPS10P3, RP11-22B10.3, TYW3,
HSPA14, SCG3, AC105402.2, RPL17P26, HNRNPA1P13, MTA3, RP11-474L11.5, PFN1P2, TAS2R19, UBTFL9, SETP14, RP11-927P21.5, ZNF507, RP11-56B16.2, NTSR2, TAS2R63P, SETP20, RPS13P2, HNRNPDP1, RHOXF2B, SLC25A52, GMEB1, RP11-616M17.1, USP46, SETP5,
U91328.2, RP11-1217F2.22, VSX2, ZUP1, CDK20, RPS3AP46, RPS3AP39, IKZF3, SETP21, NDE1, NKAPP1, RPL17P20, RP11-531F16.3, CTC-463N11.1, ZNF137P, AC004019.10, HNRNPA1P12, GPR171, RP11-561N12.2, RP11-206F17.2, SETSIP, RPL5P17, CTD-2542C24.14, MTND4LP5, CUL4AP1,
HNRNPA1P43, HDAC2, SLC16A6P1, NOTCH2NLA, LGI2, NDUFB9P2, RP11-58A17.2, ZNF85, HSPA8P11, OR7E33P, RPL21P127, RP11-9D8.1, TOMM20L, ZNF44, HAUS6P1, ZNF37A, FZD4, RPS4XP1, FANCB, CALM2P4, UBE2V1P2, SLC9A7, ZCCHC9, USP9YP21, PDCL3P4,
TBC1D19, RP4-714D9.4, LRR1, RP11-446E9.1, ZNF285, MED6, AC079248.1, HSPA8P18, HNRNPA1P52, RAB39A, DPY19L2, KRT8P24, RPL9P25, RPS15AP10, AADAT, HSP90B3P, RP11-27I1.4, LHFPL5, LDHBP2, PLEKHA4, RP11-39C10.1, CCDC13, THAP12P3, CEP44, OCLM,
PARD3, RNF144A, RP11-430L17.1, ZNF354C, NEIL3, ZNF542P, ANKRD62P1, HNRNPA3P8, ANKRD12, CHUK, HMGB3P15, RP11-47I22.4, RPL12P17, ZNF98, OPRD1, RP11-673D15.9, HNRNPA1P15, KRT8P22, BAZ2B, IKZF2, CASP8AP2, ZNF391, CSNK2A3, ICE2, EOGT,
KCNK2, RPS4XP17, C9orf152, ZNF283, UBE2Q2P6, ZNF182, AC008280.1, ARF1P2, TBC1D31, ZNF281, ASTE1, RANBP17, NPM1P48, SHISA9, TSNAX-DISC1, ARHGEF7, HOXD10, CENPI, RP1-190J20.2, MSANTD4, RP11-488L18.4, RP11-673D15.8, RP11-114G11.3, MTND6P4, DFFBP1,
PPIEL, FSD2, PARP15, ZNF92, PNMA5, INSM2, CTC-308K20.3, EIF2S2P2, CCSAP, USP45, WDR41, RP11-382N13.1, ZNF569, N4BP2, SPP2, ANGEL2, CNTLN, CSGALNACT2, FBXL2, FAM186A, RPS4XP13, ADAP1, PSMD10P1, ERLEC1P1, MED7

Transcription factor: ZNF699 (zinc finger protein 699)
